# P05918 p38 MAPK pathway

Organism: Mus musculus
Source: miEAA, miRWalk Pathways mature

microRNAs (11):
- mmu-miR-135b-5p
- mmu-miR-17-5p
- mmu-miR-181a-5p
- mmu-miR-1a-3p
- mmu-miR-301b-3p
- mmu-miR-30e-5p
- mmu-miR-324-3p
- mmu-miR-340-5p
- mmu-miR-34c-5p
- mmu-miR-425-5p
- mmu-miR-9-5p
